Organism: Homo sapiens
Source: Harmonizome dataset Reactome Pathways 2024
Set type: pathway
Association: protein-pathway associations from curated pathways
Measurement: association by literature curation

Genes (19):
- HSPG2 (heparan sulfate proteoglycan 2)
- GPC1 (glypican 1)
- SDC2 (syndecan 2)
- GPC3 (glypican 3)
- CTSL (cathepsin L)
- GPC2 (glypican 2)
- AGRN (agrin)
- NRP1 (neuropilin 1)
- FURIN (furin, paired basic amino acid cleaving enzyme)
- GPC4 (glypican 4)
- VCP (valosin containing protein)
- GPC6 (glypican 6)
- SDC4 (syndecan 4)
- TMPRSS2 (transmembrane serine protease 2)
- GPC5 (glypican 5)
- SDC1 (syndecan 1)
- ACE2 (angiotensin converting enzyme 2)
- HAVCR1 (hepatitis A virus cellular receptor 1)
- SDC3 (syndecan 3)

Gene list: Attachment and Entry_9694614
Link: https://reactome.org/PathwayBrowser/#/R-HSA-9694614
